Joint laxity familial
Homo sapiens, Enrichr library Rare Diseases GeneRIF ARCHS4 Predictions

Set type: genes associated with a disease
Resource: https://www.ncbi.nlm.nih.gov/gene/about-generif

Genes (200):
ABL1, ACTN1, ACTN4, ADAM33, ADAM9, ADAMTS12, ADAMTS2, ADAMTS7, ADGRA2, AFAP1, ALDH1L2, ANKRD52, ARHGEF17, BCAR1, BGN, BMP1, C1R, CALD1, CALR, CALU, CAVIN1, CCDC80, CCN2, CCND1, CD151,
CD248, CDC42BPB, CDC42EP1, CDH11, CEMIP, CHPF, CHPF2, CKAP4, CLIC4, CLMP, CNOT12, COL12A1, COL16A1, COL18A1, COL1A1, COL1A2, COL3A1, COL4A2, COL5A1, COL5A2, COL6A1, COL6A2, COL6A3, COPZ2, CREB3L1,
CRIM1, CRTAP, CSPG4, CTHRC1, CTNNA1, CYTH3, DDR2, EFEMP2, EHD2, EIF4G1, EMILIN1, EVC, EXT1, EXT2, FBLN2, FBLN5, FBN1, FERMT2, FKBP10, FKBP9, FLNA, FN1, FRMD6, FSTL1, GALNT2,
GANAB, GAS6, GNG12, GPC1, GPR176, GPX8, GREM1, HDLBP, HEG1, IGFBP4, IGFBP6, ISLR, ITGA11, ITGB1, ITGB5, ITGBL1, JCAD, KANK2, KDELR2, KIRREL1, LAMA4, LAMB1, LAMB2, LAMC1, LASP1,
LGALS1, LMNA, LOX, LOXL1, LOXL2, LRP1, LRRC59, LTBP1, LTBP2, MAP4, MARVELD1, MFGE8, MMP14, MMP2, MRC2, MRGPRF, MXRA5, MXRA8, MYH9, MYL9, MYLK, MYO1C, MYOF, NDST1, NFATC4,
NFE2L1, NIBAN2, NID1, NID2, NOMO1, NTN4, OSMR, P3H3, P4HB, PALM2AKAP2, PAMR1, PARVA, PCDHGA12, PCDHGB5, PCOLCE, PDGFRB, PDLIM7, PIEZO1, PLOD1, PLXNB2, POFUT2, PRRX1, PRRX2, PTK7, PXDN,
RAB11FIP5, RAI14, RCN3, RECK, RHBDF1, RRBP1, SCARA3, SCARF2, SDF4, SEC24D, SEC61A1, SELENON, SERPINH1, SH3BP4, SH3PXD2A, SH3PXD2B, SHC1, SLC12A4, SLC39A7, SLC4A2, SLIT3, SMTN, SNX33, SPARC, SRPX,
SSC5D, STC2, SURF4, SYDE1, TAGLN, TAOK2, TEAD1, TGFB1I1, THBS1, THBS2, TIMP2, TLN1, TPM2, TPM4, TRAM2, TRIO, TUBB6, TWIST2, VASN, VCL, VEGFC, WDR1, WNT5B, ZC3H7B, ZNF469
